wilson
Homo sapiens, Harmonizome dataset GeneRIF Biological Term Annotations

Set type: biological term
Association: gene-biological term associations from literature-supported statements describing functions of genes
Measurement: association by literature curation

Genes (14):
- ATOX1 (antioxidant 1 copper chaperone)
- ATP7A (ATPase copper transporting alpha)
- ATP7B (ATPase copper transporting beta)
- COMMD1 (copper metabolism domain containing 1)
- CXCL8 (C-X-C motif chemokine ligand 8)
- GOLM1 (golgi membrane protein 1)
- HFE (homeostatic iron regulator)
- IL10 (interleukin 10)
- IL6 (interleukin 6)
- PNOC (prepronociceptin)
- PRNP (prion protein (Kanno blood group))
- RAB7A (RAB7A, member RAS oncogene family)
- TNF (tumor necrosis factor)
- TNFRSF11B (TNF receptor superfamily member 11b)
